GO term: negative regulation of plasminogen activation
Species: Rattus norvegicus
Database: Gene Ontology annotations
Description: Any process that decreases the rate, frequency or extent of plasminogen activation. Plasminogen activation is the process in which plasminogen is processed to plasmin.
Identifier: GO:0010757
Parent terms: is a regulation of plasminogen activation; is a negative regulation of protein processing
Regulates: negatively regulates plasminogen activation
Aspect: biological process
Evidence codes: IBA biological aspect of ancestor; IEA electronic annotation; IMP mutant phenotype; ISO sequence orthology

Genes annotated directly (6):
- Cpb2 (carboxypeptidase B2): involved in, IMP PMID:23369837
- Ctsz (cathepsin Z): involved in, IEA; ISO
- Serpine1 (serpin family E member 1): involved in, IBA; ISO
- Serpine2 (serpin family E member 2): involved in, IBA; ISO
- Serpinf2 (serpin family F member 2): involved in, ISO
- Thbs1 (thrombospondin 1): involved in, IEA; ISO
